Set: 5p13 microduplication syndrome ORPHA:329802
Species: Homo sapiens
Database: Enrichr library Orphanet Augmented 2021
Set type: genes associated with a disease
Resource: http://www.orphadata.org/

Genes (101):
AKAP9, ALMS1, ANKHD1, ANKRD12, ANKRD17, ARFGEF1, ARID2, ARID4A, ARID4B, ASH1L, ASXL2, ATAD2B, ATF7IP, ATRX, BAZ2B, BCLAF1, BDP1, BIRC6, BLTP1, BOD1L1, BPTF, BRAF, BRD10, BRWD3, CDK13,
CENPC, CEP295, CEP350, CHD1, CHD2, CHD9, CNTRL, EMSY, ERCC6L2, FRYL, GCC2, HELZ, INO80D, JMJD1C, KAT6A, KDM5A, KMT2A, KMT2C, KMT2E, LCOR, MED13, MED13L, MGA, MYCBP2, MYSM1,
NEMF, NIPBL, NKTR, NPAT, PCF11, PCM1, PDS5B, PHC3, PHF3, PHIP, PIKFYVE, PPP1R12A, PRP4K, PRRC2C, RANBP2, RBM26, RC3H1, RICTOR, ROCK1, RSF1, SCAF11, SENP6, SETD2, SETX, SHPRH,
SMC5, SMCHD1, SMG1, SON, SREK1, TAF1, TAOK1, TASOR, TNRC6B, TPR, TRIM33, UBN2, UBR5, UPF2, USF3, USP34, VPS13B, VPS13C, WAC, WAPL, XRN1, ZFC3H1, ZNF292, ZNF451, ZNF638,
ZNF644
